microRNA set: PI15
Species: Homo sapiens
Database: miEAA, NPInter mature

microRNAs (12):
hsa-miR-499a-3p, hsa-miR-1-3p, hsa-miR-32-3p, hsa-miR-613, hsa-miR-651-5p, hsa-miR-607, hsa-miR-1827, hsa-miR-3121-3p, hsa-miR-338-3p, hsa-miR-15b-3p, hsa-miR-206, hsa-miR-98-5p
